Organism: Drosophila melanogaster
Source: FlyBase phenotype annotations (phenotypic class, or the anatomical structure affected)

Genes whose perturbation gives this phenotype (3):
- SkpA (SKP1-related A): SkpA<1> PMID:12730292
- stg (string): stg<9M53> PMID:11124118
- wg (wingless): wg<l-17> PMID:11124118

Phenotype: larval hindgut
